GO term: positive regulation of macrophage chemotaxis
Species: Rattus norvegicus
Database: Gene Ontology annotations
Description: Any process that increases the rate, frequency or extent of macrophage chemotaxis. Macrophage chemotaxis is the movement of a macrophage in response to an external stimulus.
Identifier: GO:0010759
Parent terms: is a positive regulation of leukocyte chemotaxis; is a regulation of macrophage chemotaxis; is a regulation of granulocyte chemotaxis; is a positive regulation of macrophage migration
Regulates: positively regulates macrophage chemotaxis
Aspect: biological process
Evidence codes: IBA biological aspect of ancestor; IDA direct assay; IEA electronic annotation; IMP mutant phenotype; ISO sequence orthology; ISS sequence or structural similarity

Genes annotated directly (12):
- Akirin1 (akirin 1): involved in, IEA; ISO
- Ccl2 (C-C motif chemokine ligand 2): involved in, IDA PMID:9430491; IEA; ISO
- Cmklr1 (chemerin chemokine-like receptor 1): involved in, IBA; ISO
- Cx3cl1 (C-X3-C motif chemokine ligand 1): involved in, IMP PMID:19282612
- Cxcl17 (C-X-C motif chemokine ligand 17): involved in, ISS; IBA; IEA; ISO
- Mdk (midkine): involved in, ISS; IEA; ISO
- Mstn (myostatin): involved in, ISS; IEA; ISO
- Rarres2 (retinoic acid receptor responder 2): involved in, IEA; ISO
- Slamf1 (signaling lymphocytic activation molecule family member 1): acts upstream of or within, ISO
- Tnfsf18 (TNF superfamily member 18): involved in, IBA; ISO
- Trem1 (triggering receptor expressed on myeloid cells 1): involved in, IDA PMID:29331667; IMP PMID:29331667
- Trpv4 (transient receptor potential cation channel, subfamily V, member 4): involved in, IEA; ISO

Genes annotated directly: acts upstream of, ISO (5):
Mapk3 Il34 Mapk1 Csf1r Ptk2

Genes annotated directly: involved in, ISO (6):
C3ar1, C5ar1, Ccl5, Csf1, Ptprj, Thbs1
